Organism: Homo sapiens
Source: Enrichr library Rare Diseases AutoRIF ARCHS4 Predictions
Set type: genes associated with a disease
Resource: https://amp.pharm.mssm.edu/geneshot/

Genes (200):
TNFRSF21, TMED4, CDC50B, CPE, CRYZ, RASIP1, PCBD1, SLC7A8, INS-IGF2, RPH3AL, RRAGD, PAPSS2, DOCK6, ANO5, FNIP1, CREB3L2, PTPRN, PARM1, USP2, CHGA, CDCP1, NKX2-2, VWDE, IAPP, MMP15,
MXRA7, SYT7, MLXIPL, WNT4, PTPRB, WFS1, RBP4, CD99, G6PC2, MAFA, TMEM150C, CYSTM1, WASL, EXPH5, C2CD4A, ERO1B, SYNGR4, DNAJC3, TXLNA, SERPINA5, NPTX2, PARVB, STRN3, KCNK16, ABCC8,
SYT14, DIPK2B, ACVRL1, PPM1H, BCAR1, UCN3, FAM114A1, ELAPOR1, RNF128, MYO5B, C2CD4B, TPD52, PDX1, FBLIM1, CIROZ, TMEM59, NEUROD1, NCKAP1, ENTPD3, DSP, TTC39A, RGPD6, ERICH5, FAM174B, ENPP5,
TTC22, SHISAL2B, GATA5, FKBP9, PLEKHA1, WSCD2, HADH, PFKFB2, PLCXD3, PPP1CB, CFTR, PHACTR2, SEC22B, PTEN, TMEM263, FXYD2, SLC7A2, VWA5B2, FBXO17, CDH5, SSR4, FOXP4, MYRF, KDF1, PTPRN2,
NOS3, TOR1AIP2, CTCFL, KCNK3, CFI, SPG7, LAMB1, MCC, ECSCR, DEPP1, TMOD1, CDC42BPA, SCG5, GCK, FAM76A, RPL19P18, HSPG2, RAB3B, SCGN, PCSK1, FAM222A, GNAS, TMED6, NKX6-1, MTUS2,
RIN2, DLL4, AMHR2, SAR1B, RGL3, SLC25A34, TINAGL1, CHST9, ACVR1C, CARMIL1, PGRMC2, RFX6, FOXA2, ANXA4, CDC42EP1, SLC16A12, GLIS3, GATA6, INS, GAD2, TBC1D24, HNF4A, SCG3, INHA, BMP5,
CAPN13, SLC29A4, SMAD9, ANKRD40, GPX2, CHGB, DEUP1, BCL6B, GLP1R, PTPN3, FZD4, TOM1L1, TM4SF18, TFPI, DYNLT3, SAMD12, RNF183, MEIS2, PLAGL1, CSNK1A1, THAP5, RHOBTB3, GCNT4, TMEM37, EGR1,
CHDH, ADCYAP1, HEPACAM2, AACS, NKX6-3, PALS2, NUDT4, WT1, SSTR3, CHP1, ESAM, MNX1, NPAS2, PRELID3B, GJA4, SEC31A, NR0B1, IRF2BP2, TIE1, CASR, ZDHHC2, TSPYL1, QPCT, SLC30A8, GLRA1

Gene set: Agenesis of the dorsal pancreas
